Transcription factor: SHOX2 (SHOX homeobox 2)
Species: Homo sapiens
Database: ChEA3 tissue library, cervix
Content: genes co-expressed with the factor in samples of this tissue

Co-expressed genes (300):
SAGE1, LUC7L3, RP11-562I5.1, HOXD10, CKMT1B, CKMT1A, RPS27P25, PNISR, SRSF11, ZNF831, IGIP, GOLGA6L9, RP11-266L9.3, ZRANB2, ACAD11, SNAP25, MTERF2, ZNF589, ZDHHC23, RBM6, UNC5CL, NKTR, FUBP1, SEC61A2, RBM26,
NBPF8, METAP1D, MSANTD2, ARGLU1, CRYGS, CDK5RAP3, ADAT2, NES, RNPC3, PNN, ZFC3H1, AC090945.1, ZNF266, IP6K2, CPT1B, TTLL3, SLC25A27, LPIN1, NFE2L3P1, KITLG, TAS2R5, PRP4K, RP11-304F15.5, OR4F21, MYSM1,
PAICSP5, SUGP2, WDR19, RP5-875O13.7, MSH5-SAPCD1, RAB17, AC006130.4, ACAD8, STK36, TEX15, HNRNPDL, PHF7, TRAF5, MRPS25, CTAGE3P, RSAD1, MATCAP1, MAGOH2P, KHDC4, PON2, CRELD1, SLC4A9, ERCC3, FBLN2, VN1R51P,
PTAR1, DDX17, ZBTB5, SH2D7, RP11-777F6.3, FBXO9, SLC5A3, MAT2A, PAXBP1, DCAF8, AC024937.6, SETD5, TLCD4-RWDD3, FNBP4, UNC13A, PRKAA2, SYPL2, PRPF38B, LRP6, DENND11, IFT172, GAPDHP76, CELF1, TBC1D3, NEPNP,
TIA1, WBP1LP8, LAMB2, TCERG1, SLC37A3, ZMAT3, ZNF248, CCDC54, TAS2R6P, CPSF6, LPCAT3, UBP1, OR4F2P, DNHD1, STRADA, FBXO43, GSTT2B, RP11-446H18.1, USP32P3, SAGE4P, GAGE13, DDX42, AHSA2P, SH3GL2, ATP5F1AP10,
MRPS18AP1, AMIGO1, CCNYL2, PI4KAP1, NR2C1, BSDC1, FAM219B, SEC22C, HNRNPA1P16, STOX2, SEC31B, PTPRM, SEMA6C, NUFIP2, DIO2, MSL1, PURA, SCN1A, DDX5, FBXO44, EPM2AIP1, ZSCAN9, CRKL, ABCD3, WDR59,
TRMT13, FOXD4L5, KLHL31, GGTA2P, SLC2A11, NSUN5P1, PRPF39, PAICSP6, MSTO2P, ARHGAP21, FAM229A, ENPEP, PLCXD1, ZNF449, NPRL2, RP11-526D8.7, ARPC4-TTLL3, FHIP2A, RBM12B, ECEL1, RP4-800G7.2, ZKSCAN8, VAMP1, MSTO1, GSTT2,
RP11-77B22.1, CTIF, ZC3H11A, CIAO1, ZBTB26, CAMK2G, TENT5C, PDP2, IGLVIVOR22-1, ATP7B, RP11-568G20.2, SLC11A2, CAPRIN2, SLC16A6P1, BCRP6, ACTL8, RAB6C, FRG1FP, SLC5A6, FBXO41, DCAF4L2, CMTM4, HOXD9, UBE2G2, IL11RA,
ALG9, NPY4R, NAT9, STIMATE-MUSTN1, EEF1DP5, TTC14, STT3B, RBM33, BTN3A1, SYNGAP1, PAN2, EZH2, POLG2, BRD8, DNAJC22, AP000866.1, MTND5P8, RP11-467L19.8, PTCD3, RP11-318A15.7, DMXL1, RP11-474D14.2, UST, GFOD1, PTH1R,
RCOR3, RP11-350E12.4, PKN2, WDR37, NBPF15, LUC7L2, RHOBTB1, VCPIP1, MAPK11, CDH12P2, WNT5A, HOXC4, TMTC4, RPL31P50, C2CD2, RBAK, RP11-521C10.1, FBXO22, ZNF326, FOXL2NB, RP11-562I5.2, OR2B8, ZFP62, GUCA1B, ZNF207,
PDE8A, RBM5, RP11-203L2.3, NISCH, CDC42P3, CEACAMP1, PRKD3, ELOVL5, RP11-577H5.1, NINL, USP32P2, PCOLCE2, AC119403.1, NEU3, PLEKHA8, FKBP10, RP11-546B8.6, RBM44, SACM1L, ZNF700, CCAR1, MTMR9LP, ZNF621, TSPO2, PLK2,
PDE7A, CBY3, RASSF1, RP11-192M23.1, HP1BP3, RP11-467H10.1, FAM220CP, AC013267.1, RANBP3L, JRKL, FRG1GP, ZBTB34, EXOC8, TTC21B, RPL32P3, ZBTB33, ZNF847P, SS18L1, NAPB, PABPC1L, ISCU, EFCAB7, RBL2, KIAA1958, AC007386.3
